hypogonadism
Xenopus tropicalis, Alliance of Genome Resources disease annotations

A gonadal disease that is characterized by diminished functional activity of the gonads.

Identifier: DOID:1924
Synonyms: hypergonadotropic hypogonadism
Parent terms: is a gonadal disease
Child terms with annotated genes: Borjeson-Forssman-Lehmann syndrome (1); Warburg micro syndrome (4); hypomyelinating leukodystrophy 7 (1); MEHMO syndrome (1); syndromic X-linked intellectual disability Cabezas type (1); X-linked intellectual disability-hypotonic facies syndrome-1 (1); hypogonadotropic hypogonadism (34); Boucher-Neuhauser syndrome (2); De Sanctis-Cacchione syndrome (1); Woodhouse-Sakati syndrome (1); gonadal dysgenesis (48); eunuchism (2); Martsolf Syndrome (1)
Evidence codes: IEA electronic annotation

Associated genes (10):
- cyp11a1 (cytochrome P450 family 11 subfamily A member 1): marker via orthology, IEA based on Cyp11a1 (Rno)
- edn1 (endothelin 1): marker via orthology, IEA based on Edn1 (Rno)
- il6 (interleukin 6): marker via orthology, IEA based on IL6 (Hsa)
- kiss1r (KISS1 receptor): implicated via orthology, IEA based on KISS1R (Hsa)
- kissr2 (G protein-coupled receptor 54): implicated via orthology, IEA based on KISS1R (Hsa)
- lep (leptin): implicated via orthology, IEA based on Lep (Rno)
- prkg1 (protein kinase cGMP-dependent 1): marker via orthology, IEA based on Prkg1 (Rno)
- prop1 (PROP paired-like homeobox 1): implicated via orthology, IEA based on PROP1 (Hsa)
- star (steroidogenic acute regulatory protein): marker via orthology, IEA based on Star (Rno)
- tp53 (tumor protein p53): implicated via orthology, IEA based on Tp53 (Rno)

Further genes annotated to more specific terms (89):
tspyl2, igf1, phf6, spidr, dusp6, gnrhr, mrps22, dhx37, prok2, fezf1, dlc1, LOC116409681, sox9, alpi.2, akr1c4, alpl, pnpla7, nhlh2, alpi, fgfr1, akr1c2, polr3a, rab3gap1, clpp, hars2,
gnrh1, akr1c3, wdr11, rab18, hars1, zswim7, ercc6, nsmf, LOC734139, ndnf, tacr3, hrob, atrx, lmna, map3k1, il17rd, psmc3ip, dhh, LOC116406435, LOC101733893, pnpla6, XB5895996, dcaf17, eral1, cbx2,
esr2, fancl, tac3, hsd17b4, bmp15, lars2, flrt3, LOC100490096, anos1, vdr, fshb, spry4, nr0b1, nr5a1, hs6st1, prokr1, kiss1, fgf8, nr2f2, sema3a, mcm9, gnrhr2/nmi, dap3, cul4b, alk,
eif2s3, lhb, LOC100494522, rab3gap2, tcf12, rnf216, stard13, zfpm2, sox10, twnk, stard8, chd7, tbc1d20, nup107
